# D-glucose transmembrane transporter activity

Organism: Homo sapiens
Source: Harmonizome dataset GO Molecular Function Annotations 2023
Set type: molecular function
Association: gene-molecular function associations from curated gene annotations
Measurement: association by literature curation

Catalysis of the transfer of the D-enantiomer of the hexose monosaccharide glucose from one side of the membrane to the other. (Gene Ontology, GO_0055056)

Genes (12):
SLC2A1, SLC2A10, SLC2A12, SLC2A14, SLC2A2, SLC2A3, SLC2A4, SLC2A6, SLC2A7, SLC2A8, SLC5A1, SLC5A2

Link: http://amigo.geneontology.org/amigo/term/GO:0055056
